Organism: Homo sapiens
Source: miEAA, NPInter mature

microRNAs (2):
hsa-miR-221-3p, hsa-miR-1298-5p

microRNA set: LINC00685
